PMC10243386-IANN A 2218104 SM2769.doc-0-SOX2 SOX2
Homo sapiens, Enrichr library Rummagene transcription factors

Study: PMC10243386
Set type: gene sets mined from supplementary tables of open-access papers
Resource: https://rummagene.com/

Genes (37):
STAT4 TET1 SYK STAT3 SPOP TGFBR2 TCF3 SPEN TNFAIP3 STK40 SOX10 TAF1 TBX3 TIPARP TNFSF11 TOP1 TGFBR1 SUFU TERT TAF1L STAT5B SPTA1 TNFRSF14 TET2 TCF7L2
SRSF2 SUZ12 STAT5A TOP2A SOX9 TP53 SRC STAG2 STK11 SOX17 TMEM127 TACC3
